Antaresia maculosa: curated Gene Ontology annotations
Source: UniProt-GOA
Evidence codes: ISS sequence or structural similarity

mitochondrial inner membrane (cellular component, GO:0005743)
- MT-CYB (Cytochrome b): located in, ISS
